GO term: UDP metabolic process
Species: Caenorhabditis elegans
Database: Gene Ontology annotations
Description: The chemical reactions and pathways involving UDP, uridine (5'-)diphosphate.
Identifier: GO:0046048
Synonyms: UDP metabolism
Parent terms: is a pyrimidine ribonucleoside diphosphate metabolic process; is a pyrimidine ribonucleotide metabolic process
Child terms with annotated genes: UDP biosynthetic process (3); UDP catabolic process (4)
Aspect: biological process
Evidence codes: IDA direct assay

Genes annotated directly (2):
- ntp-1 (Nucleoside-triphosphatase ntp-1): involved in, IDA PMID:15102851
- uda-1 (Nucleoside-diphosphatase uda-1): involved in, IDA PMID:15102851

Further genes annotated to more specific terms (5):
- apy-1 (Apyrase apy-1)
- C29F7.3 (UMP-CMP kinase 1)
- F38B2.4 (Adenylate kinase isoenzyme 1)
- F40F8.1 (UMP-CMP kinase;UMP-CMP kinase 2)
- mig-23 (Nucleoside-diphosphatase mig-23)
